Esophagus_Kimchi05_18genes
Homo sapiens, GeneSigDB

Table 2a. Genes up-regulated in Barrett's and adenocarcinomas

Tissue: Esophagus
Study organism: Human
Platform: affy_U133A
Source paper: PMID 15833844, Table2a1

Genes (15):
UCP2, BIN1, ARPC1B, HLA-F, GATA6, SLC39A14, TCF3, HOXB7, KIF3B, RRBP1, ANXA4, IFI30, CTSS, MICAL1, RAB20
